Organism: Homo sapiens
Source: miEAA, miRTarBase mature

microRNAs (6):
hsa-miR-3159 hsa-miR-6778-3p hsa-miR-6504-3p hsa-miR-7151-3p hsa-miR-552-3p hsa-miR-4740-3p

microRNA set: PIGV
